Gene list: positive regulation of myeloid cell differentiation
Species: Homo sapiens
Database: Harmonizome dataset GO Biological Process Annotations 2015
Description: Any process that activates or increases the frequency, rate or extent of myeloid cell differentiation. (Gene Ontology, GO_0045639)
Link: http://amigo.geneontology.org/amigo/term/GO:0045639
Set type: biological process

Genes (74):
- ACIN1 (apoptotic chromatin condensation inducer 1)
- ACVR1B (activin A receptor type 1B)
- ACVR2A (activin A receptor type 2A)
- ANKRD54 (ankyrin repeat domain 54)
- ARNT (aryl hydrocarbon receptor nuclear translocator)
- ASXL2 (ASXL transcriptional regulator 2)
- ATP6AP1 (ATPase H+ transporting accessory protein 1)
- CA2 (carbonic anhydrase 2)
- CASP8 (caspase 8)
- CCR1 (C-C motif chemokine receptor 1)
- CD101 (CD101 molecule)
- CREB1 (cAMP responsive element binding protein 1)
- CSF1 (colony stimulating factor 1)
- CSF3 (colony stimulating factor 3)
- CTNNBIP1 (catenin beta interacting protein 1)
- DCSTAMP (dendrocyte expressed seven transmembrane protein)
- ETS1 (ETS proto-oncogene 1, transcription factor)
- FADD (Fas associated via death domain)
- FES (FES proto-oncogene, tyrosine kinase)
- FOS (Fos proto-oncogene, AP-1 transcription factor subunit)
- FOXO3 (forkhead box O3)
- GATA1 (GATA binding protein 1)
- GATA2 (GATA binding protein 2)
- GNAS (GNAS complex locus)
- GPR68 (G protein-coupled receptor 68)
- HAX1 (HCLS1 associated protein X-1)
- HIF1A (hypoxia inducible factor 1 subunit alpha)
- HMGB2 (high mobility group box 2)
- HOXA5 (homeobox A5)
- ID2 (inhibitor of DNA binding 2)
- IFNG (interferon gamma)
- IKZF1 (IKAROS family zinc finger 1)
- IL12B (interleukin 12B)
- IL17A (interleukin 17A)
- IL20 (interleukin 20)
- IL23A (interleukin 23 subunit alpha)
- IL23R (interleukin 23 receptor)
- IL3 (interleukin 3)
- IL34 (interleukin 34)
- IL5 (interleukin 5)
- INHBA (inhibin subunit beta A)
- ISG15 (ISG15 ubiquitin like modifier)
- JAG1 (jagged canonical Notch ligand 1)
- JUN (Jun proto-oncogene, AP-1 transcription factor subunit)
- KDM1A (lysine demethylase 1A)
- KITLG (KIT ligand)
- KLF10 (KLF transcription factor 10)
- KMT2E (lysine methyltransferase 2E (inactive))
- LEF1 (lymphoid enhancer binding factor 1)
- LEP (leptin)
- LIF (LIF interleukin 6 family cytokine)
- MAPK14 (mitogen-activated protein kinase 14)
- NCKAP1L (NCK associated protein 1 like)
- OCSTAMP (osteoclast stimulatory transmembrane protein)
- OGT (O-linked N-acetylglucosamine (GlcNAc) transferase)
- PF4 (platelet factor 4)
- PPARGC1B (PPARG coactivator 1 beta)
- PRKCA (protein kinase C alpha)
- RAB7B (RAB7B, member RAS oncogene family)
- RB1 (RB transcriptional corepressor 1)
- RCOR1 (REST corepressor 1)
- RIPK1 (receptor interacting serine/threonine kinase 1)
- RUNX1 (RUNX family transcription factor 1)
- SCIN (scinderin)
- SMAP1 (small ArfGAP 1)
- STAT5A (signal transducer and activator of transcription 5A)
- TAL1 (TAL bHLH transcription factor 1, erythroid differentiation factor)
- TESC (tescalcin)
- THPO (thrombopoietin)
- TMEM64 (transmembrane protein 64)
- TNF (tumor necrosis factor)
- TNFSF11 (TNF superfamily member 11)
- TRAF6 (TNF receptor associated factor 6)
- ZNF16 (zinc finger protein 16)
